Gene set: dp2
Species: Homo sapiens
Database: Harmonizome dataset GeneRIF Biological Term Annotations
Set type: biological term
Association: gene-biological term associations from literature-supported statements describing functions of genes
Measurement: association by literature curation

Genes (8):
- TBXA2R (thromboxane A2 receptor)
- TFDP2 (transcription factor Dp-2)
- PTGER3 (prostaglandin E receptor 3)
- PTGDR2 (prostaglandin D2 receptor 2)
- PTGER2 (prostaglandin E receptor 2)
- HMOX1 (heme oxygenase 1)
- PTGER4 (prostaglandin E receptor 4)
- PTGDR (prostaglandin D2 receptor)
